Disease: spermatogenic failure 33
Species: Rattus norvegicus
Database: Alliance of Genome Resources disease annotations
Description: A spermatogenic failure characterized by multiple morphologic abnormalities of the flagella resulting in immotile spermatozoa and infertility that has material basis in homozygous or compound heterozygous mutation in the WDR66 gene on chromosome 12q24.31.
Identifier: DOID:0111915
Synonyms: CFAP251-RELATED CONDITION; SPGF33
Parent terms: is a autosomal recessive disease; is a spermatogenic failure
Evidence codes: IEA electronic annotation

Associated genes (1):
- Cfap251 (cilia and flagella associated protein 251): implicated via orthology, IEA based on CFAP251 (Hsa)
